Organism: Homo sapiens
Source: Enrichr library Rummagene kinases
Set type: gene sets mined from supplementary tables of open-access papers
Resource: https://rummagene.com/

Genes (584):
EPHA7, MRTFB, SLC38A6, DERL3, SLC22A23, PROS1, NCBP3, SPAG17, UNC80, SYNE2, CASP8, PANK1, PIK3R1, KIFAP3, GPR137C, CFAP58, ASIP, TMEM268, PPP2CB, STARD4, GXYLT1, ULK1, EIF4EBP2, STRADB, ZNF142,
PTCH1, SLC66A2, BPNT1, HDDC2, RELL1, INTS13, AK4P3, ERI2, DHRS3, FAM169A, LGI4, SPRED1, PHLDA1, PEX1, YPEL1, UCP1, GABRB1, NBN, MTMR14, SLC16A9, ACADL, B3GALT5, ZNF718, FRAT2, SRGAP3,
TINAG, CHIC2, SETDB2, ATP2C1, PARVA, PSG4, IL7, PTPN3, MED12L, DIXDC1, PTPN11, SOD2, FNDC3B, GLRX, UPP1, SLC16A6, HEPH, CXCL17, MPP4, WASHC2A, RBPMS, IL31RA, SLC1A3, BEST1, NSUN2,
SMOC2, PSG3, FAM221A, HLF, CEP120, SLU7, DYNC1I1, ZBTB1, PPARA, IPO11, LRTM3, DNAAF5, CEACAM6, PLCE1, TUB, OGDHL, CHKA, INTS2, NFASC, ALDH1L1, SLX4IP, ZSCAN20, KLHL3, AZIN1, EAF2,
SPSB1, ZNF423, MTUS1, JAK2, RIMOC1, HACL1, TRNP1, SLC9B1, CCDC122, PAFAH2, RNF141, DUSP11, CEP44, SAMHD1, PLA2G5, FAT4, ATP10D, RASSF4, SHOC1, NEURL1B, ANKRA2, SLAIN2, ACSS3, YWHAG, SLC7A8,
SEL1L, APBB3, VCL, CASD1, IQUB, ELK1, ADO, GIN1, CLHC1, ANKRD33B, AKTIP, TTC21A, KCTD1, SULT1C4, WASL, TUBE1, ARHGAP26, GREB1, INTU, FMO4, ATPSCKMT, BRD8, GFOD1, BCL2, P2RY12,
PALM2AKAP2, ZNF333, ZNF595, TMEM185A, PSTK, MBOAT2, CFAP70, USP6NL, KLHL36, PRICKLE2, HPCAL4, BICD1, UBA5, PIK3IP1, INTS3, LMOD1, ZNF708, BACH2, NEK5, GDAP1L1, PARP8, GPX2, C4BPA, DDX60, SHC4,
ALPL, AHCY, MRPL45, ZNF483, RAB11FIP1, PPM1B, SEPTIN4, NEK3, DGAT2, PACSIN1, TFDP2, SPATA6L, FAM47E, CA2, KCNJ3, XPC, PRKD1, ZNF90, AMPH, BRSK1, ZSCAN30, CENPA, CPED1, BCL9, TMTC1,
ZNF518A, PDLIM1, CFAP221, DOCK5, TRAF1, SMAD6, LEPR, CDKL5, MID1, RBL2, NFE2L1, TENT2, RAB11FIP2, CHST10, KIF13A, ZNF117, PSG6, FREM2, ALDOB, CBFB, SDSL, PWWP3B, P2RY14, OSER1, ERAP1,
RHBDL2, ABAT, NCKIPSD, ZDHHC14, WDCP, GLDN, RRAS2, HTRA1, TRUB1, PPP1CB, ZNF189, PHF21B, VWA5B1, SETBP1, CEACAM7, AGPAT5, ZNF471, RIDA, ARHGAP42, KIAA1217, ACKR4, ODC1, RBKS, ARRDC3, C1QTNF7,
SNCA, FAM47E-STBD1, USP38, IGSF10, RPGR, ZNF597, RASAL2, MATN2, TPM3, SDR42E1, MARF1, ADGRL3, GPR173, XPO1, MFAP3, URB1, CC2D2A, FAM204A, CYLD, PPP2R2B, GEMIN8, DHRS11, MAP3K7CL, OSGIN2, ZRANB1,
PTH1R, MNS1, CHD1L, RNF146, TRIM23, MTFR1, DAAM2, AP4B1, KHDC1, UCHL1, NEB, PSG1, HSPA2, NAA16, PSG8, ILDR2, IRF6, TMEM266, BMP2K, ATG4A, LMLN, FMR1, NSDHL, KHDC1L, PUS10,
UACA, SCGB3A2, ABTB2, C5AR1, MTURN, TDRD9, GPCPD1, ZDHHC21, LIAS, BRCA1, SPRED2, CCDC93, CAT, SPINK1, ZNF827, SYTL2, TPST1, SOBP, IFT54, FOXP4, RNF217, LRRCC1, COX10, SLC35G1, MSS51,
CLEC4A, MAOA, TMEM71, HBP1, MTM1, LDLRAD4, GEN1, SESN1, PSG7, GLRB, SPEF2, BDH2, POLR1E, KYAT3, CARMIL1, FOXO1, CRB1, ITPR2, EXT1, LTBP1, APC, UTP15, CRACR2A, TBC1D1, TTLL7,
B3GALNT2, SLC13A4, TBC1D8, SLC46A3, RANBP17, SLC25A30, RASL11B, MCM6, MAP6, ERCC4, PRICKLE1, TECTA, WASHC2C, COTL1, ERMARD, RHOBTB1, FAM186A, TPP2, DPYSL2, SYN3, JAK1, CCDC28A, SCN11A, LRRC19, ANTXR2,
PREP, ZNF106, BAIAP2, KCNA4, HEG1, TRMT5, EXOC6, FOXO3, PREX2, CNTRL, UNC5D, SFRP5, FAM161A, FLI1, LRP1B, CEACAM5, OIP5, PDE3B, KIAA0825, SHQ1, ANKRD45, PDZD2, SHROOM3, PNMT, TBPL1,
RYBP, SLC43A2, UBALD2, TACR1, KCNMB2, HMGN1, MAEL, SEC61A2, SLC6A6, ATG2B, MAP3K3, NUP50, UST, UBR4, BCL2L1, SULT1C3, PLAGL2, CEP350, RORA, RMDN2, SGTB, STAT4, TSSK3, OGT, CCNJL,
ARHGAP24, SIRPA, MRPS31, GSR, JARID2, TXLNB, SLC25A29, SLC4A7, ATOH8, OSBPL6, CYP2U1, SHC3, TDRKH, KCNAB2, MCAM, FMO5, CEP72, BHMT2, IKZF2, RERGL, FKBP5, CLEC16A, TAB3, PAPLN, NUAK1,
SLC25A27, ERMAP, SRRD, PDCD4, EPB41L4B, ZYG11B, GRK3, COPS7B, SNTA1, ATOSA, ZNF716, KLF9, XPR1, TPST2, SORT1, CRIM1, STKLD1, ZNF732, NXPE3, TUFT1, DMTF1, MSH4, MSH3, ZSCAN29, NMNAT3,
SGCE, SLC16A12, KATNIP, ANKRD42, IMPA1, PLAAT1, PHKA2, MED30, USP53, FGD4, NPR3, HDAC7, GPR63, PHYHD1, WDPCP, HYAL4, DNAI3, HMGN2, PGAP2, ERN1, CDC14A, GABPB2, ALDH6A1, RMND5A, ALAD,
SRCIN1, IL5, CCNB1IP1, ZMIZ1, RAPGEF3, TFB2M, SMAD9, PTK2B, BLMH, GUF1, GLS, C6, FRRS1, CEP43, CEACAM1, DUSP15, HLTF, CHST3, VPS41, PIP4P2, ZNF726, SLC24A5, ECHDC3, FLACC1, ATG13,
ART4, ARSJ, RASSF9, PSG9, MADD, GOLGA7B, DHCR7, APPL2, PTPN14, ABHD17C, ZMAT1, NAAA, AK4, OSBPL1A, FGL2, FGFR1OP2, MEAF6, LTN1, SPDYA, ZNF136, SOS2, ABCG2, ZNF490, TRPC1, RPS6KA2,
PCDH9, MYLK, PDE7A, NUP62CL, MAP2, ACE2, BBOF1, PAQR3, PCSK5, EDA2R, SMC6, CCND1, NHLRC3, BTBD8, PPM1L, PKD2, PTPRM, DSC1, STX19, SYNE3, MED14, CDK19, ATAD2, ZNF728, SLC48A1,
OSBPL11, TRAK2, SCARB2, EIF4E3, SH3RF3, COLQ, LIN7A, LMO7, PLCZ1

Set: PMC9528698-NIHMS1835045-supplement-Supp Table 7.xlsx-TTN control-Gene TTN
Study: PMC9528698
